Phenotype: abdominal 5 lateral trichoid sensillum lh2
Species: Drosophila melanogaster
Database: FlyBase phenotype annotations (phenotypic class, or the anatomical structure affected)
Description: Any abdominal lateral trichoid sensillum lh2 (FBbt:00002847) that is part of some abdominal segment 5 (FBbt:00000026).
Identifier: FBbt:00002852
Synonyms: abdominal 5 lateral sensillum trichodeum lh2
Parent terms: is a abdominal lateral trichoid sensillum lh2; part of larval abdominal segment 5

Genes whose perturbation gives this phenotype (1):
- Nrg (Neuroglian): Nrg<l10> (heat sensitive) PMID:9058324
